Organism: Homo sapiens
Source: miEAA, GO Annotations indirect mature

microRNAs (22):
hsa-miR-30e-5p, hsa-miR-30c-5p, hsa-miR-1205, hsa-miR-3158-5p, hsa-miR-4760-3p, hsa-miR-124-3p, hsa-miR-3121-3p, hsa-miR-1184, hsa-miR-30d-5p, hsa-miR-889-3p, hsa-miR-30b-5p, hsa-miR-98-5p, hsa-miR-155-5p, hsa-miR-335-5p, hsa-miR-3163, hsa-miR-26b-5p, hsa-miR-30a-5p, hsa-miR-205-5p, hsa-miR-510-3p, hsa-miR-17-3p, hsa-miR-1-3p, hsa-miR-5007-3p

microRNA set: synaptic vesicle budding from presynaptic endocytic zone membrane (GO:0016185)
